Organism: Escherichia coli K-12
Source: Gene Ontology annotations
Aspect: biological process
Evidence codes: IBA biological aspect of ancestor

Genes annotated directly (3):
- nudE (ADP-sugar diphosphatase NudE): involved in, IBA
- nudF (ADP-sugar pyrophosphatase): involved in, IBA
- nudK (GDP-mannose hydrolase): involved in, IBA

Further genes annotated to more specific terms (73):
- adk (adenylate kinase)
- amn (AMP nucleosidase)
- apt (adenine phosphoribosyltransferase)
- atpA (ATP synthase F1 complex subunit alpha)
- atpB (ATP synthase Fo complex subunit a)
- atpC (ATP synthase F1 complex subunit epsilon)
- atpD (ATP synthase F1 complex subunit beta)
- atpE (ATP synthase Fo complex subunit c)
- atpF (ATP synthase Fo complex subunit b)
- atpG (ATP synthase F1 complex subunit gamma)
- atpH (ATP synthase F1 complex subunit delta)
- carA (carbamoyl-phosphate synthetase small subunit)
- carB (carbamoyl-phosphate synthetase large subunit)
- cyaA (adenylate cyclase)
- cysQ (3'(2'),5'-bisphosphate nucleotidase)
- eno (enolase)
- fbaA (fructose-bisphosphate aldolase class II)
- fliI (flagellar export ATPase FliI)
- gapA (glyceraldehyde-3-phosphate dehydrogenase A)
- glk (glucokinase)
- gmk (guanylate kinase)
- gpmA (2,3-bisphosphoglycerate-dependent phosphoglycerate mutase)
- gpmM (2,3-bisphosphoglycerate-independent phosphoglycerate mutase)
- gpp (guanosine-5'-triphosphate,3'-diphosphate phosphatase)
- gpt (xanthine-guanine phsophoribosyltransferase)
- gsk (inosine/guanosine kinase)
- guaA (GMP synthetase)
- guaB (inosine 5'-monophosphate dehydrogenase)
- guaC (GMP reductase)
- hpt (hypoxanthine phosphoribosyltransferase)
- mazG (nucleoside triphosphate pyrophosphohydrolase)
- mdh (malate dehydrogenase)
- ndk (nucleoside diphosphate kinase)
- pfkA (6-phosphofructokinase 1)
- pfkB (6-phosphofructokinase 2)
- pgi (glucose-6-phosphate isomerase)
- pgk (phosphoglycerate kinase)
- phnN (ribose 1,5-bisphosphate phosphokinase)
- prs (ribose-phosphate diphosphokinase)
- purA (adenylosuccinate synthetase)
- purB (adenylosuccinate lyase)
- purC (phosphoribosylaminoimidazole-succinocarboxamide synthase)
- purD (phosphoribosylamine--glycine ligase)
- purE (N(5)-carboxyaminoimidazole ribonucleotide mutase)
- purF (amidophosphoribosyltransferase)
- purH (bifunctional AICAR transformylase/IMP cyclohydrolase)
- purK (5-(carboxyamino)imidazole ribonucleotide synthase)
- purL (phosphoribosylformylglycinamide synthetase)
- purM (phosphoribosylformylglycinamide cyclo-ligase)
- purN (phosphoribosylglycinamide formyltransferase 1)
- purT (phosphoribosylglycinamide formyltransferase 2)
- purU (formyltetrahydrofolate deformylase)
- pykA (pyruvate kinase 2)
- pykF (pyruvate kinase 1)
- pyrB (aspartate carbamoyltransferase catalytic subunit)
- pyrC (dihydroorotase)
- pyrD (dihydroorotate dehydrogenase, type 2)
- pyrE (orotate phosphoribosyltransferase)
- pyrF (orotidine-5'-phosphate decarboxylase)
- pyrG (CTP synthetase)
- pyrH (UMP kinase)
- relA (GDP/GTP pyrophosphokinase)
- ribF (bifunctional riboflavin kinase/FMN adenylyltransferase)
- spoT (bifunctional (p)ppGpp synthase/hydrolase SpoT)
- tpiA (triose-phosphate isomerase)
- ubiX (flavin prenyltransferase)
- udk (uridine/cytidine kinase)
- udp (uridine phosphorylase)
- umpG (broad specificity 5'(3')-nucleotidase and polyphosphatase)
- umpH (UMP phosphatase)
- upp (uracil phosphoribosyltransferase)
- yjjG (pyrimidine 5'-nucleotidase YjjG)
- ytjC (putative phosphatase)

GO term: ribose phosphate metabolic process
The chemical reactions and pathways involving ribose phosphate, any phosphorylated ribose sugar.
Identifier: GO:0019693
Synonyms: ribose phosphate metabolism
Parent terms: is a organophosphate metabolic process; is a carbohydrate derivative metabolic process
Child terms with annotated genes: ribonucleotide metabolic process (71); ribose phosphate biosynthetic process (53); 5-phosphoribose 1-diphosphate metabolic process (2)
